Organism: Homo sapiens
Source: Blood transcription modules (Li and others, 2014)

Genes (10):
ACTN1, CALD1, CCN2, MYLK, NR2F2, PLPP3, THBS1, TPM1, TPM2, VCL

Module: cytoskeletal remodeling (enriched for SRF targets) (M34)
